# thrombocythemia 1

Organism: Homo sapiens
Source: GenCC gene-disease validity submissions

Genes (1):
- THPO (thrombopoietin): moderate (autosomal dominant, Ambry Genetics); definitive (autosomal dominant, ClinGen) PMID:9425899 PMID:9694695; strong (autosomal dominant, Genomics England PanelApp); strong (autosomal dominant, Labcorp Genetics (formerly Invitae)) PMID:9425899 PMID:9694695; 1 more

Shown not to apply (1):
- SH2B3 (SH2B adaptor protein 3): no known disease relationship (unknown, Labcorp Genetics (formerly Invitae)) PMID:24777453 PMID:27216218

Identifier: MONDO:0008554
